# TG(18:3(6Z,9Z,12Z)/20:3n6/18:4(6Z,9Z,12Z,15Z))

Organism: Homo sapiens
Source: Harmonizome dataset HMDB Metabolites of Enzymes
Set type: metabolite
Association: protein-metabolite associations by manual literature curation
Measurement: association by literature curation

Genes (34):
CD36, PNPLA3, APOE, LIPF, MOGAT3, CEL, CPT1B, PNPLA4, APOA4, PLB1, APOC3, APOA1, CETP, MTTP, PNLIPRP1, P4HB, CPT1A, LPL, DGAT2, DGAT1, MGLL, LIPC, CES1, MOGAT1, PNLIPRP2,
APOB, APOA5, PNLIP, LIPA, LIPE, SLC27A1, LIPG, MOGAT2, CPT2

Link: http://www.hmdb.ca/metabolites/HMDB53105
